cAMP-dependent protein kinase regulator activity
Candidozyma auris, Gene Ontology annotations

Modulation of the activity of the enzyme cAMP-dependent protein kinase.

Identifier: GO:0008603
Synonyms: 3',5' cAMP-dependent protein kinase regulator activity; 3',5'-cAMP-dependent protein kinase regulator activity; adenosine 3',5'-cyclophosphate-dependent protein kinase regulator activity; cyclic AMP-dependent protein kinase regulator activity
Parent terms: is a protein kinase regulator activity
Aspect: molecular function
Evidence codes: IEA electronic annotation

Genes annotated directly (2):
- BCY1 (cAMP-dependent protein kinase regulatory subunit BCY1): enables, IEA
- CJI97_002874: enables, IEA
